glucocorticoid biosynthetic process
Xenopus laevis, Gene Ontology annotations

The chemical reactions and pathways resulting in the formation of glucocorticoids, hormonal C21 corticosteroids synthesized from cholesterol.

Identifier: GO:0006704
Synonyms: glucocorticoid anabolism; glucocorticoid biosynthesis; glucocorticoid formation; glucocorticoid synthesis
Parent terms: is a glucocorticoid metabolic process; is a steroid hormone biosynthetic process
Aspect: biological process
Evidence codes: ISS sequence or structural similarity

Genes annotated directly (1):
- star.L (steroidogenic acute regulatory protein L homeolog): acts upstream of or within, ISS
